methenyltetrahydrofolate cyclohydrolase activity
Mus musculus, Gene Ontology annotations

Catalysis of the reaction: 5,10-methenyltetrahydrofolate + H2O = 10-formyltetrahydrofolate.

Identifier: GO:0004477
Synonyms: 5,10-methenyl-THF cyclohydrolase activity
Parent terms: is a cyclohydrolase activity
Aspect: molecular function
Evidence codes: EXP inferred from experiment; IBA biological aspect of ancestor; IDA direct assay; IEA electronic annotation; IGI genetic interaction; IMP mutant phenotype; ISO sequence orthology; ISS sequence or structural similarity

Genes annotated directly (3):
- Mthfd1 (methylenetetrahydrofolate dehydrogenase (NADP+ dependent), methenyltetrahydrofolate cyclohydrolase, formyltetrahydrofolate synthase): enables, IGI with Mthfd2 (part of tetrahydrofolate interconversion; occurs in cytosol) PMID:16150419; IEA; ISS; IBA; 1 more
- Mthfd2 (methylenetetrahydrofolate dehydrogenase (NAD+ dependent), methenyltetrahydrofolate cyclohydrolase): enables, IMP (part of tetrahydrofolate interconversion) PMID:16150419; IDA PMID:2647744; EXP PMID:3487546; IEA; 2 more
- Mthfd2l (methylenetetrahydrofolate dehydrogenase (NADP+ dependent) 2-like): enables, IEA; ISS; IBA; ISO; 1 more
